female pronucleus
Homo sapiens, Harmonizome dataset COMPARTMENTS Curated Protein Localization Evidence Scores

The pronucleus originating from the ovum that is being fertilized. (Gene Ontology, GO_0001939)

Set type: cellular component
Association: protein-cellular component associations by integrating evidence from manual literature curation
Measurement: association by literature curation

Genes (8):
CBX1, DPPA3, CCNA2, RIF1, TET3, AKAP8, TBP, SLC2A1
